PMC6689672 F3
Homo sapiens, Enrichr library PFOCR Pathways 2023

Study: PMC6689672
Set type: genes read from a pathway figure of a published paper
Resource: https://pfocr.wikipathways.org/

Genes (14):
- AHR (aryl hydrocarbon receptor)
- CCL20 (C-C motif chemokine ligand 20)
- CD14 (CD14 molecule)
- CD33 (CD33 molecule)
- CDA (cytidine deaminase)
- CTLA4 (cytotoxic T-lymphocyte associated protein 4)
- CXCL13 (C-X-C motif chemokine ligand 13)
- CXCL16 (C-X-C motif chemokine ligand 16)
- CXCR3 (C-X-C motif chemokine receptor 3)
- FUT4 (fucosyltransferase 4)
- GATA3 (GATA binding protein 3)
- ITGAM (integrin subunit alpha M)
- STAT3 (signal transducer and activator of transcription 3)
- STAT6 (signal transducer and activator of transcription 6)
